SRP72
Homo sapiens, miEAA, miRTarBase mature

microRNAs (11):
hsa-miR-6083, hsa-miR-1277-5p, hsa-miR-410-3p, hsa-miR-190a-3p, hsa-miR-5011-5p, hsa-miR-5580-3p, hsa-miR-6516-3p, hsa-miR-1229-3p, hsa-miR-16-5p, hsa-miR-205-3p, hsa-miR-3924
